Organism: Homo sapiens
Source: Harmonizome dataset NURSA Protein-Protein Interactions
Set type: interacting protein
Association: protein-protein associations by co-occurrence of proteins in complexes recovered using IP-MS
Measurement: protein complex by immuno-precipitation followed by mass spectrometry

Genes (7):
S100A9, LGALS7B, SERPINB13, SERPINB4, SERPINB3, OGDHL, RELA

Set: S100A8
S100 calcium binding protein A8. The protein encoded by this gene is a member of the S100 family of proteins containing 2 EF-hand calcium-binding motifs. S100 proteins are localized in the cytoplasm and/or nucleus of a wide range of cells, and involved in the regulation of a number of cellular processes such as cell cycle progression and differentiation. S100 genes include at least 13 members which are located as a cluster on chromosome 1q21. This protein may function in the inhibition of casein kinase and as a cytokine. Altered expression of this protein is associated with the disease cystic fibrosis. [provided by RefSeq, Jul 2008] (NCBI Entrez Gene Database, 6279)
Link: http://www.ncbi.nlm.nih.gov/gene/6279
